Organism: Mus musculus
Source: MSigDB 2026.2.Mm, Mammalian Phenotype Ontology

Members (76):
Invs, Ift74, Med1, Gas2l2, Zic3, Pierce1, Setd5, 1700093K21Rik, Plxnd1, Dnaaf3, Tbx3, Pthlh, Dnai1, Cers1, Cog6, Prkab1, Cep290, Ehbp1l1, Ap1b1, Dnaaf4, Brd2, Auts2, Cfc1, B9d2, Chtop,
Pitx2, Tulp4, Dnah5, Tbc1d32, Ccdc39, Col4a2, Lefty1, Zic2, Pax3, Slc20a2, Camsap3, Dync2h1, Pikfyve, Trim45, Prmt7, Sh3pxd2a, Cmip, Psph, Psme4, Actn4, Cited2, Foxh1, Adamts3, Dnah11, Pdgfra,
H13, Dnaaf11, Daw1, Ift27, Tent5c, Anks6, Tcf7l2, Xpnpep1, Adcy9, Flvcr2, Cplane2, Rpgrip1l, Trappc9, Fuz, Smg9, Zmynd11, Celf4, Odad2, Morc2a, Lefty2, Hmgxb3, Mybphl, 1700067K01Rik, Drc1, Cfap45,
Cfap53

Set: MP_ABNORMAL_VENA_CAVA_MORPHOLOGY
any structural anomaly of either of the two largest veins in the body
Exact source: MP:0006062
